Disease: pontocerebellar hypoplasia type 1
Species: Homo sapiens
Database: Rat Genome Database disease ontology annotations
Description: A pontocerebellar hypoplasia characterized by spinal cord anterior horn cell degeneration combined with pontocerebellar hypoplasia.
Identifier: DOID:0112322
Synonyms: Norman disease; PCH1
Parent terms: is a pontocerebellar hypoplasia
Child terms with annotated genes: pontocerebellar hypoplasia type 1A (1); pontocerebellar hypoplasia type 1B (7); pontocerebellar hypoplasia type 1D (1); pontocerebellar hypoplasia type 1E (1); pontocerebellar hypoplasia type 1F (1); pontocerebellar hypoplasia type 1C (1)
Evidence codes: EXP inferred from experiment; IAGP association of genotype and phenotype

Genes annotated directly (2):
- VRK1 (VRK serine/threonine kinase 1): EXP from CTD; IAGP from ClinVar; IAGP from ClinVar PMID:28492532
- EXOSC3 (exosome component 3): EXP from CTD PMID:22544365

Further genes annotated to more specific terms (9):
- SLC25A46 (solute carrier family 25 member 46)
- RARS2 (arginyl-tRNA synthetase 2, mitochondrial)
- EXOSC9 (exosome component 9)
- EXOSC8 (exosome component 8)
- AMPD2 (adenosine monophosphate deaminase 2)
- TSEN34 (tRNA splicing endonuclease subunit 34)
- EXOSC1 (exosome component 1)
- TSEN54 (tRNA splicing endonuclease subunit 54)
- TSEN2 (tRNA splicing endonuclease subunit 2)
